# spironolactone CTD 00006774

Organism: Homo sapiens
Source: Enrichr library DSigDB
Set type: genes related to a drug: targets, kinase assay hits, perturbation signatures and literature links
Resource: http://tanlab.ucdenver.edu/DSigDB/DSigDBv1.0/

Genes (40):
CYP3A4, PON3, CSF2, IL6, PPARG, SERPINE1, SLC22A1, NR1H4, CASP3, ABCB1, CYP2C8, PLAT, SLC22A5, SLC22A4, NR3C2, ABCB11, COL3A1, THRB, NPPB, IL2, IL10, IFNG, OLR1, CYP19A1, MDM4,
MDM2, TNF, TDP1, NR3C1, IL1B, NR1I2, ESR1, REN, AR, SLC22A3, NPPA, SLC22A2, CASP7, AGT, PPARD
